integrated stress response signaling
Homo sapiens, Harmonizome dataset GO Biological Process Annotations 2025

Link: http://amigo.geneontology.org/amigo/term/GO:0140467
Set type: biological process
Association: gene-biological process associations from curated gene annotations
Measurement: association by literature curation

Genes (35):
ATF4, EIF2AK4, CEBPB, EIF2S1, NFE2, CREBZF, IMPACT, ARIH1, RNASEH2A, DELE1, CEBPG, ATAD3A, DDIT3, BATF2, CEBPE, CEBPA, RPAP2, CREB3L4, FOSL1, JUN, EIF2AK1, EIF2AK3, MAP3K20, MAFB, BATF,
BATF3, FOS, HERC5, NFE2L3, GCN1, MAF, NFE2L2, QRICH1, OMA1, CEBPD
